Disease: Autosomal Dominant Parkinsonism
Species: Homo sapiens
Database: DisGeNET, curated associations
UMLS: C0752098
Class: Disease or Syndrome

Associated genes (28):
- LRRK2 (leucine rich repeat kinase 2): score 0.40; CTD; 3 papers
- SNCA (synuclein alpha): score 0.37; CTD; 9 papers
- DCTN1 (dynactin subunit 1): score 0.32; CTD; 1 papers
- PARP1 (poly(ADP-ribose) polymerase 1): score 0.30; CTD; 1 papers
- ALDH1A1 (aldehyde dehydrogenase 1 family member A1): score 0.30; CTD; 1 papers
- ATP1A3 (ATPase Na+/K+ transporting subunit alpha 3): score 0.30; CTD; 1 papers
- DDC (dopa decarboxylase): score 0.30; CTD; 1 papers
- DRD2 (dopamine receptor D2): score 0.30; CTD; 3 papers
- GBA1 (glucosylceramidase beta 1): score 0.30; CTD; 1 papers
- GDNF (glial cell derived neurotrophic factor): score 0.30; CTD; 2 papers
- GSR (glutathione-disulfide reductase): score 0.30; CTD; 1 papers
- MAPT (microtubule associated protein tau): score 0.30; CTD; 2 papers
- NGF (nerve growth factor): score 0.30; CTD; 1 papers
- PRKN (parkin RBR E3 ubiquitin protein ligase): score 0.30; CTD; 8 papers
- PDYN (prodynorphin): score 0.30; CTD; 1 papers
- PNOC (prepronociceptin): score 0.30; CTD; 1 papers
- POLG (DNA polymerase gamma, catalytic subunit): score 0.30; CTD; 1 papers
- PRKCD (protein kinase C delta): score 0.30; CTD; 1 papers
- PRL (prolactin): score 0.30; CTD; 1 papers
- SLC18A2 (solute carrier family 18 member A2): score 0.30; CTD; 1 papers
- TH (tyrosine hydroxylase): score 0.30; CTD; 2 papers
- PRKRA (protein activator of interferon induced protein kinase EIF2AK2): score 0.30; CTD; 1 papers
- ALDH1A2 (aldehyde dehydrogenase 1 family member A2): score 0.30; CTD; 1 papers
- PARK7 (Parkinsonism associated deglycase): score 0.30; CTD; 2 papers
- ATP13A2 (ATPase cation transporting 13A2): score 0.30; CTD; 1 papers
- HTRA2 (HtrA serine peptidase 2): score 0.30; CTD; 1 papers
- SLC30A10 (solute carrier family 30 member 10): score 0.30; CTD; 1 papers
- PINK1 (PTEN induced kinase 1): score 0.30; CTD; 6 papers
